# RSPH3

Organism: Homo sapiens
Source: miEAA, miRTarBase mature

microRNAs (18):
- hsa-miR-4638-5p
- hsa-miR-498-5p
- hsa-miR-143-5p
- hsa-miR-6890-3p
- hsa-miR-124-5p
- hsa-miR-6499-3p
- hsa-miR-1307-3p
- hsa-miR-6778-3p
- hsa-miR-5693
- hsa-miR-1281
- hsa-miR-4284
- hsa-miR-4485-5p
- hsa-miR-4634
- hsa-miR-6741-3p
- hsa-miR-548c-3p
- hsa-miR-4772-3p
- hsa-miR-1304-3p
- hsa-miR-5698
